Uncharacterized-17 iModulon
Pseudomonas aeruginosa PAO1, iModulonDB, dataset precise364

Category: Uncharacterized
Method: independent component analysis of an RNA expression compendium
Expression variance explained: 0.60%

Member genes:
- PA0311: hypothetical protein
- PA0348: hypothetical protein
- PA0349: hypothetical protein
- PA0364: oxidoreductase [Amino acid transport and metabolism]
- PA0365: hypothetical protein [Function unknown]
- PA0366: coniferyl aldehyde dehydrogenase [Energy production and conversion]
- PA0730: (R)-3-hydroxydecanoyl-ACP:CoA transacylase [Lipid transport and metabolism]
- PA0738: hypothetical protein [Function unknown]
- PA0829: hydrolase [Lipid transport and metabolism]
- PA0830: hypothetical protein [Function unknown]
- PA1127: oxidoreductase [Energy production and conversion]
- PA1208: hypothetical protein [Inorganic ion transport and metabolism]
- alkB2 (PA1525): alkane-1 monooxygenase [Lipid transport and metabolism]
- PA1542: hypothetical protein [Function unknown]
- PA1761: hypothetical protein
- PA1763: hypothetical protein [Signal transduction mechanisms]
- PA1764: hypothetical protein [Lipid transport and metabolism]
- erbR (PA1978): glycerol metabolism activator [Transcription]
- cupA1 (PA2128): fimbrial subunit CupA1 [Cell motility]
- cupA5 (PA2132): chaperone CupA5 [Cell motility]
- alkB1 (PA2574): alkane-1 monooxygenase [Lipid transport and metabolism]
- PA2768: hypothetical protein
- lipA (PA2862): lactonizing lipase [Function unknown]
- lipH (PA2863): lipase chaperone [Post-translational modification, protein turnover,and chaperones]
- PA2929: hypothetical protein [Amino acid transport and metabolism]
- PA3323: hypothetical protein [Amino acid transport and metabolism]
- PA3324: short-chain dehydrogenase [Function unknown]
- PA3325: hypothetical protein [Function unknown]
- PA3516: adenylosuccinate lyase [Nucleotide transport and metabolism]
- PA3517: adenylosuccinate lyase [Nucleotide transport and metabolism]
- PA3518: hypothetical protein [Coenzyme transport and metabolism]
- PA3519: hypothetical protein [Coenzyme transport and metabolism]
- PA4140: hypothetical protein [Energy production and conversion]
- PA4142: secretion protein [Cell wall/membrane/envelope biogenesis]
- PA4143: toxin transporter [Defense mechanisms]
- PA4144: hypothetical protein [Cell wall/membrane/envelope biogenesis]
- PA4437: hypothetical protein
- PA4589: hypothetical protein [Lipid transport and metabolism]
- pra (PA4590): protein activator
- PA4680: hypothetical protein
- PA4681: hypothetical protein
- PA4682: hypothetical protein
- lipC (PA4813): lipase LipC [Function unknown]
